# smn complex

Organism: Homo sapiens
Source: Harmonizome dataset GO Cellular Component Annotations 2015
Set type: cellular component

A protein complex that contains the survival motor neuron (SMN) protein and at least eight additional integral components, including the Gemin2-8 and Unrip proteins; the complex is found in the cytoplasm and in nuclear Gems, and is involved in spliceosomal snRNP assembly in the cytoplasm and in pre-mRNA splicing in the nucleus. (Gene Ontology, GO_0032797)

Genes (10):
- DDX20 (DEAD-box helicase 20)
- GEMIN6 (gem nuclear organelle associated protein 6)
- IGHMBP2 (immunoglobulin mu DNA binding protein 2)
- STRAP (serine/threonine kinase receptor associated protein)
- GEMIN7 (gem nuclear organelle associated protein 7)
- GEMIN2 (gem nuclear organelle associated protein 2)
- GEMIN4 (gem nuclear organelle associated protein 4)
- GEMIN8 (gem nuclear organelle associated protein 8)
- GEMIN5 (gem nuclear organelle associated protein 5)
- ZPR1 (ZPR1 zinc finger)

Link: http://amigo.geneontology.org/amigo/term/GO:0032797
